Organism: Homo sapiens
Source: Gene Ontology annotations
Aspect: molecular function
Evidence codes: IEA electronic annotation; IMP mutant phenotype; IPI physical interaction; ISS sequence or structural similarity

Genes annotated directly (2):
- TRAF2: enables, ISS; IEA
- CD40LG: enables, IMP PMID:31331973; IPI with CD40 PMID:9468137

GO term: CD40 receptor binding
Binding to CD40, a receptor found on the surface of all B-lymphocytes.
Identifier: GO:0005174
Parent terms: is a tumor necrosis factor receptor superfamily binding
